Organism: Homo sapiens
Source: Human Phenotype Ontology gene annotations

Genes with this phenotype in their diseases (12):
- AP2M1 (adaptor related protein complex 2 subunit mu 1): Epilepsy with myoclonic-atonic seizures (ORPHA:1942, very frequent)
- CHD2 (chromodomain helicase DNA binding protein 2): Epilepsy with myoclonic-atonic seizures (ORPHA:1942, very frequent)
- CPLX1 (complexin 1): Myoclonic epilepsy of infancy (ORPHA:86909, frequent)
- DAG1 (dystroglycan 1): Muscle-eye-brain disease with bilateral multicystic leucodystrophy (ORPHA:370997, frequent)
- NEXMIF (neurite extension and migration factor): Epilepsy with myoclonic-atonic seizures (ORPHA:1942, very frequent)
- SATB1 (SATB homeobox 1): KOHLSCHUTTER-TONZ SYNDROME-LIKE (OMIM:619229, 2/25)
- SCN1A (sodium voltage-gated channel alpha subunit 1): Epilepsy with myoclonic-atonic seizures (ORPHA:1942, very frequent)
- SCN8A (sodium voltage-gated channel alpha subunit 8): Myoclonic epilepsy of infancy (ORPHA:86909, frequent)
- SLC2A1 (solute carrier family 2 member 1): Epilepsy with myoclonic-atonic seizures (ORPHA:1942, very frequent)
- SLC6A1 (solute carrier family 6 member 1): Epilepsy with myoclonic-atonic seizures (ORPHA:1942, very frequent)
- SYNGAP1 (synaptic Ras GTPase activating protein 1): Epilepsy with myoclonic-atonic seizures (ORPHA:1942, very frequent)
- TBC1D24 (TBC1 domain family member 24): Myoclonic epilepsy of infancy (ORPHA:86909, frequent)

Further genes annotated to more specific terms (5):
- GRIN2A (glutamate ionotropic receptor NMDA type subunit 2A)
- IQSEC2 (IQ motif and Sec7 domain ArfGEF 2)
- MCCC1 (methylcrotonyl-CoA carboxylase subunit 1)
- GABRG2 (gamma-aminobutyric acid type A receptor subunit gamma2)
- SRPX2 (sushi repeat containing protein X-linked 2)

Phenotype: EEG with focal spike waves
EEG with focal sharp transient waves of a duration less than 80 msec followed by a slow wave.
Identifier: HP:0011197
Parent terms: is a EEG with focal epileptiform discharges
Child terms with annotated genes: EEG with frontal focal spike waves (1); EEG with parietal focal spike waves (2); EEG with centrotemporal focal spike waves (4)
